T58-Heart Male 8W
Rattus norvegicus, Enrichr library MoTrPAC 2023

Set type: genes responding to endurance training in rat tissues
Resource: https://motrpac-data.org/

Up-regulated or higher (92):
Cacna1h Tmem140 Sorbs3 Phyhd1 Fdft1 Hmox1 Pkm AABR07016428.1 Pdk2 Nampt Trim50 Fbxo31 Ptprr Trim72 Cxcl11 Cdv3 Pcmtd1 Lamb2 HIST1H1C Mboat7 Lrrc2 Zfp106 Tent5c Foxo4 Abhd2
Pnpla7 Kif5a Prob1 Mmp11 Gdf1 Ndrg2 Asb2 Ccng1 Bnip3 Ncam1 Kdr Nfe2l1 Gpc1 Lgmn Arhgef37 Tep1 Rilpl1 LOC100360087 Dnajb2 Ctsl Hcn2 Klhl40 Dsp Ivns1abp 2310002L09Rikl
Bdh1 Eif4a2 Dr1 Mknk2 Ulk1 Dbt Slc41a3 Coq10a Synj2bp Pam Parm1 Chka Hspb6 Cx3cl1 Ciapin1 Cd63 Ftl1 Akap1 Ca14 Eno3 Pla2g7 Lpl Gas6 Sh3bp5 Csdc2
Dhrs3 Slc6a8 Cdh13 Sqstm1 Slc2a4 Ilrun Cpne1 Serf2 Ckmt2 Abcc9 Bsg Ccpg1 Pbld1 Mycbpap Hk2 LOC108351370 Gabarapl1

Down-regulated or lower (47):
- Sacs (sacsin molecular chaperone)
- Klhl13 (kelch-like family member 13)
- Itga7 (integrin subunit alpha 7)
- Aldh2 (aldehyde dehydrogenase 2 family member)
- Agpat3 (1-acylglycerol-3-phosphate O-acyltransferase 3)
- Ankrd50 (ankyrin repeat domain 50)
- Mast4 (microtubule associated serine/threonine kinase family member 4)
- Btbd1 (BTB domain containing 1)
- Atp1a1 (ATPase Na+/K+ transporting subunit alpha 1)
- Inka2 (inka box actin regulator 2)
- Igsf1 (immunoglobulin superfamily, member 1)
- Slc7a15 (solute carrier family 7 (cationic amino acid transporter, y+ system), member 15)
- Tfrc (transferrin receptor)
- Trabd2b (TraB domain containing 2B)
- Pdzd2 (PDZ domain containing 2)
- Hyou1 (hypoxia up-regulated 1)
- Spacdr (sperm acrosome developmental regulator)
- Tuba4a (tubulin, alpha 4A)
- AC141220.4
- Tppp (tubulin polymerization promoting protein)
- Dcdc1-ps1 (doublecortin domain containing 1, pseudogene 1)
- Corin (corin, serine peptidase)
- Hspa5 (heat shock protein family A (Hsp70) member 5)
- Zfp423 (zinc finger protein 423)
- Slc29a2 (solute carrier family 29 member 2)
- Wls (Wnt ligand secretion mediator)
- Ech1 (enoyl-CoA hydratase 1)
- Col15a1 (collagen type XV alpha 1 chain)
- Pdlim3 (PDZ and LIM domain 3)
- Sparc (secreted protein acidic and cysteine rich)
- Bfar (bifunctional apoptosis regulator)
- Hspa1b (heat shock protein family A (Hsp70) member 1B)
- Palld (palladin, cytoskeletal associated protein)
- Inpp5b (inositol polyphosphate-5-phosphatase B)
- Pdlim1 (PDZ and LIM domain 1)
- Aldh18a1 (aldehyde dehydrogenase 18 family, member A1)
- Ucp2 (uncoupling protein 2)
- Apol7al1 (apolipoprotein L7a like 1)
- Ldb3 (LIM domain binding 3)
- Baalc (BAALC binder of MAP3K1 and KLF4)
- Apol9a (apolipoprotein L9a)
- Myh9 (myosin, heavy chain 9)
- Myl12a (myosin light chain 12A)
- Fitm2 (fat storage-inducing transmembrane protein 2)
- Slc16a1 (solute carrier family 16 member 1)
- Crip2 (cysteine-rich protein 2)
- Alas1 (5'-aminolevulinate synthase 1)
